Organism: Rattus norvegicus
Source: Alliance of Genome Resources disease annotations
Evidence codes: IEA electronic annotation

Associated genes (1):
- Pde6d (phosphodiesterase 6D): implicated via orthology, IEA based on PDE6D (Hsa)

Disease: Joubert syndrome 22
A Joubert syndrome that has material basis in homozygous mutation in the PDE6D gene on chromosome 2q37.
Identifier: DOID:0110991
Synonyms: JBTS22; PDE6D-RELATED CONDITION
Parent terms: is a Joubert syndrome
